# lipopolysaccharide binding

Organism: Rattus norvegicus
Source: Gene Ontology annotations
Aspect: molecular function
Evidence codes: IBA biological aspect of ancestor; IDA direct assay; IEA electronic annotation; ISO sequence orthology; ISS sequence or structural similarity

Binding to a lipopolysaccharide.

Genes annotated directly (16):
- Bpifa2f (BPI fold containing family A, member 2F): enables, IBA
- Nlrp6 (NLR family, pyrin domain containing 6): enables, ISS; ISO
- Tril (TLR4 interactor with leucine-rich repeats): enables, IBA; IEA; ISO
- Sftpd (surfactant protein D): enables, IDA PMID:18092821
- Bpifc (BPI fold containing family C): enables, IEA
- Tlr4 (toll-like receptor 4): enables, IDA PMID:16973131; IBA; ISO
- Lbp (lipopolysaccharide binding protein): enables, IDA PMID:22580761; IBA; IEA; ISO
- Nr4a1 (nuclear receptor subfamily 4, group A, member 1): enables, ISS; ISO
- Camp (cathelicidin antimicrobial peptide): enables, IBA
- Bpifa2 (BPI fold containing family A, member 2): enables, IBA; ISO
- Zranb2 (zinc finger RANBP2-type containing 2): enables, IBA
- Ly96 (lymphocyte antigen 96): enables, IEA
- Bpi (bactericidal/permeability-increasing protein): enables, IDA PMID:15009116; IBA; IEA; ISO
- Pltp (phospholipid transfer protein): enables, IEA
- Ninj1 (ninjurin 1): enables, ISS; IEA; ISO
- Cd14 (CD14 molecule): enables, IBA; ISO

Genes annotated directly: enables, ISO (34):
- Defb44 (defensin beta 44)
- H2bc18 (H2B clustered histone 18)
- Gbp1 (guanylate binding protein 1)
- H2bc14 (H2B clustered histone 14)
- F2 (coagulation factor II, thrombin)
- Dmbt1 (deleted in malignant brain tumors 1)
- Hmgb1 (high mobility group box 1)
- H2bc6 (H2B clustered histone 6)
- Tlr2 (toll-like receptor 2)
- Defb24 (defensin beta 24)
- H2bc12l1 (H2B clustered histone 12 like 1)
- H2bc21 (H2B clustered histone 21)
- Scarb1 (scavenger receptor class B, member 1)
- Hist1h2bo (histone cluster 1 H2B family member O)
- P2rx7 (purinergic receptor P2X 7)
- Defb21 (defensin beta 21)
- H2bcl2 (H2B clustered histone like 2)
- LOC100361866 (eosinophil cationic protein-like)
- H2bc8 (H2B clustered histone 8)
- Adgrb1 (adhesion G protein-coupled receptor B1)
- Defb34 (defensin beta 34)
- Rnase3 (ribonuclease A family member 3)
- Hist1h2bq (histone cluster 1 H2B family member Q)
- H2bcl1 (H2B clustered histone like 1)
- H2bc27 (H2B clustered histone 27)
- Psmb4 (proteasome 20S subunit beta 4)
- Casp4 (caspase 4)
- H2bc3 (H2B clustered histone 3)
- H2bc12 (H2B clustered histone 12)
- Selp (selectin P)
- Ltf (lactotransferrin)
- Ptafr (platelet-activating factor receptor)
- Trem2 (triggering receptor expressed on myeloid cells 2)
- Defb15 (defensin beta 15)

Genes annotated directly: enables, IEA; ISO (5):
- Cd6 (Cd6 molecule)
- Drosha (drosha ribonuclease III)
- Hspd1 (heat shock protein family D (Hsp60) member 1)
- Psma1 (proteasome 20S subunit alpha 1)
- Spon2 (spondin 2)

Shown not to apply (1):
- Rnase2 (ribonuclease A family member 2): enables, ISO

Identifier: GO:0001530
Synonyms: LPS binding
Parent terms: is a lipid binding; is a carbohydrate derivative binding
